Compounds and their targets, DGIdb
Organism: Homo sapiens
Each line gives the genes, then the name.

MAPT (TTD) -> PBT-1033
MAPT (TTD); TARDBP (TTD) -> LMT-X
MAPT (inhibitor; ChEMBL) -> POSDINEMAB
MAPT (inhibitor; ChEMBL) -> SEMORINEMAB
MAPT (inhibitor; ChEMBL) -> TILAVONEMAB
MAPT (inhibitor; ChEMBL) -> BEPRANEMAB
MAPT (inhibitor; ChEMBL, TTD) -> ZAGOTENEMAB
MAPT (inhibitor; ChEMBL, TTD) -> GOSURANEMAB
MARCHF8 (TTD) -> H1N1 pandemic influenza A vaccine
MARCHF8 (TTD) -> Quattvaxem
MARCHF8 (TTD) -> H1N1 influenza vaccine
MARCHF8 (TTD) -> LIVE ATTENUATED INFLUENZA VACCINE
MARCHF8 (TTD) -> Fluvirin A(H1N1)
MARCHF8 (TTD) -> Focetria A(H1N1)
MARCHF8 (TTD) -> GSK2592984A
MARCHF8 (TTD) -> AS03-ADJUVANTED H1N1 PANDEMIC INFLUENZA VACCINE
MARCHF8 (TTD) -> H5N1 influenza vaccine
MARCHF8 (TTD) -> HEV-239
MARCHF8 (TTD) -> Celtura
MARCHF8 (TTD) -> GMZ-2
MARCHF8 (TTD) -> CAF-01
MARCHF8 (TTD) -> Grippol Plus
MARCHF8 (TTD) -> Grippol TC
MARCHF8 (TTD) -> LEISH-F1
MARCHF8 (TTD) -> Aflunov
MARCHF8 (TTD) -> AFO-18
MARCHF8 (TTD) -> FENDRIX
MARCHF8 (TTD) -> HB-AS02V
MARCHF8 (TTD) -> Polyoxidonium
MARCHF8 (TTD); IL2RA (NCI); HP (NCI) -> HEPATITIS B VACCINE
MARCKS (inhibitor; ChEMBL, TTD) -> BIO-11006
MARK3 (TTD); MAPKAPK2 (TTD) -> CBP-501
MARK3 (inhibitor; GuideToPharmacology); MARK4 (inhibitor; GuideToPharmacology) -> COMPOUND 14 [PMID: 34333981]
MARK4 (inhibitor; GuideToPharmacology); MARK3 (inhibitor; GuideToPharmacology) -> PCC0208017
MAS1 (TTD) -> ACLERASTIDE
MAS1 (TTD); AGTR2 (agonist; GuideToPharmacology) -> ANGIOTENSIN-(1-7)
MAS1 (agonist; ChEMBL) -> TXA127
MAS1 (agonist; GuideToPharmacology) -> CGEN-856
MAS1 (agonist; GuideToPharmacology) -> AR234960
MAS1 (agonist; GuideToPharmacology) -> CGEN-857
